# Rothmund-Thomson syndrome type 4

Organism: Homo sapiens
Source: GenCC gene-disease validity submissions

Genes (1):
- DNA2 (DNA replication helicase/nuclease 2): moderate (autosomal recessive, PanelApp Australia) PMID:37055165 PMID:37133451; supportive (autosomal recessive, Orphanet) PMID:37055165

Identifier: MONDO:0970950
